microRNA set: HOXA6
Species: Homo sapiens
Database: miEAA, TransmiR Transcription factors precursor

microRNAs (177):
hsa-mir-101-2, hsa-mir-10393, hsa-mir-103a-2, hsa-mir-106b, hsa-mir-1178, hsa-mir-1180, hsa-mir-1183, hsa-mir-12119, hsa-mir-12136, hsa-mir-1236, hsa-mir-1244-1, hsa-mir-1278, hsa-mir-128-1, hsa-mir-1285-1, hsa-mir-1290, hsa-mir-1291, hsa-mir-1302-10, hsa-mir-1302-11, hsa-mir-1302-2, hsa-mir-1302-3, hsa-mir-1303, hsa-mir-1307, hsa-mir-1322, hsa-mir-148b, hsa-mir-185,
hsa-mir-1908, hsa-mir-2116, hsa-mir-22, hsa-mir-2467, hsa-mir-25, hsa-mir-301a, hsa-mir-30c-1, hsa-mir-30e, hsa-mir-3122, hsa-mir-3124, hsa-mir-3143, hsa-mir-3153, hsa-mir-3157, hsa-mir-3162, hsa-mir-3163, hsa-mir-3165, hsa-mir-3181, hsa-mir-3198-2, hsa-mir-320a, hsa-mir-335, hsa-mir-339, hsa-mir-33a, hsa-mir-3611, hsa-mir-3646, hsa-mir-3651,
hsa-mir-3652, hsa-mir-3654, hsa-mir-3655, hsa-mir-3677, hsa-mir-3909, hsa-mir-3913-1, hsa-mir-3940, hsa-mir-4258, hsa-mir-4295, hsa-mir-4312, hsa-mir-4440, hsa-mir-4441, hsa-mir-4442, hsa-mir-4448, hsa-mir-4479, hsa-mir-4482, hsa-mir-4485, hsa-mir-4511, hsa-mir-4512, hsa-mir-4517, hsa-mir-454, hsa-mir-4638, hsa-mir-4639, hsa-mir-4651, hsa-mir-4653,
hsa-mir-4657, hsa-mir-4659a, hsa-mir-4666a, hsa-mir-4690, hsa-mir-4691, hsa-mir-4695, hsa-mir-4706, hsa-mir-4727, hsa-mir-4730, hsa-mir-4745, hsa-mir-4748, hsa-mir-4753, hsa-mir-4779, hsa-mir-4793, hsa-mir-4796, hsa-mir-4800, hsa-mir-4999, hsa-mir-5001, hsa-mir-5004, hsa-mir-5009, hsa-mir-5087, hsa-mir-5088, hsa-mir-5094, hsa-mir-5187, hsa-mir-5188,
hsa-mir-548aw, hsa-mir-548d-1, hsa-mir-548e, hsa-mir-548l, hsa-mir-5582, hsa-mir-568, hsa-mir-5692c-2, hsa-mir-5697, hsa-mir-5706, hsa-mir-589, hsa-mir-591, hsa-mir-593, hsa-mir-597, hsa-mir-609, hsa-mir-611, hsa-mir-6125, hsa-mir-6133, hsa-mir-616, hsa-mir-629, hsa-mir-638, hsa-mir-639, hsa-mir-640, hsa-mir-6505, hsa-mir-6515, hsa-mir-6529,
hsa-mir-658, hsa-mir-6721, hsa-mir-6729, hsa-mir-6733, hsa-mir-6735, hsa-mir-6737, hsa-mir-6741, hsa-mir-6751, hsa-mir-6754, hsa-mir-6755, hsa-mir-6762, hsa-mir-6766, hsa-mir-6783, hsa-mir-6785, hsa-mir-6786, hsa-mir-6791, hsa-mir-6793, hsa-mir-6797, hsa-mir-6798, hsa-mir-6799, hsa-mir-6801, hsa-mir-6806, hsa-mir-6810, hsa-mir-6819, hsa-mir-6824,
hsa-mir-6831, hsa-mir-6832, hsa-mir-6833, hsa-mir-6836, hsa-mir-6840, hsa-mir-6851, hsa-mir-6854, hsa-mir-6859-1, hsa-mir-6862-1, hsa-mir-6866, hsa-mir-6877, hsa-mir-6878, hsa-mir-6883, hsa-mir-6884, hsa-mir-6894, hsa-mir-6895, hsa-mir-7-1, hsa-mir-7106, hsa-mir-7109, hsa-mir-7113, hsa-mir-761, hsa-mir-8055, hsa-mir-8075, hsa-mir-8086, hsa-mir-877,
hsa-mir-93, hsa-mir-940
